mRNA expression variant WBPhenotype:0000114
Caenorhabditis elegans, WormEnrichr library Phenotypes WormBase 2018

Set type: genes associated with a phenotype

Genes (33):
- zip-2 (Transcription factor zip-2)
- lin-65 (ML domain-containing protein;RING-type domain-containing protein;uncharacterized protein)
- fem-1 (Sex-determining protein fem-1)
- cox-5B (COX5B-domain-containing protein)
- lin-14 (Protein lin-14)
- nhr-67 (Nuclear hormone receptor family member nhr-67)
- fbf-1 (Fem-3 mRNA-binding factor 1)
- F59G1.12 (ncRNA)
- calu-1 (EF-hand domain-containing protein;Reticulocalbin-3)
- F59G1.13 (ncRNA)
- rpm-1 (E3 ubiquitin-protein ligase rpm-1)
- skn-1 (BZIP domain-containing protein;Protein skinhead-1)
- pop-1 (Protein pop-1)
- daf-16 (Forkhead box protein O)
- C05G5.7 (uncharacterized protein)
- atfs-1 (Stress activated transcription factor atfs-1)
- clk-1 (NADPH-dependent 3-demethoxyubiquinone 3-hydroxylase, mitochondrial)
- cdc-42 (Cell division control protein 42 homolog)
- F59G1.4 (LisH domain-containing protein;VQ domain-containing protein)
- max-2 (Serine/threonine-protein kinase max-2;non-specific serine/threonine protein kinase)
- hlh-8 (Twist-related protein)
- mig-21 (Abnormal cell migration protein 21)
- daf-2 (Insulin-like receptor subunit beta;Protein kinase domain-containing protein;receptor protein-tyrosine kinase)
- hlh-3 (Helix-loop-helix protein 3)
- T25C12.11 (ncRNA)
- lin-4 (ncRNA)
- met-2 (Histone-lysine N-methyltransferase met-2)
- sek-1 (Dual specificity mitogen-activated protein kinase kinase sek-1)
- F59G1.10 (ncRNA)
- let-7 (ncRNA)
- tlf-1 (TATA box-binding protein-like 1)
- aak-2 (5'-AMP-activated protein kinase catalytic subunit alpha-2)
- mdt-15 (Mediator of RNA polymerase II transcription subunit 15)
